Spinal Nerve Roots
Homo sapiens, miEAA, miRWalk Organs mature

microRNAs (2):
hsa-miR-214-3p, hsa-miR-145-5p
